fez1
Homo sapiens, Harmonizome dataset GeneRIF Biological Term Annotations

fasciculation and elongation protein zeta 1 (zygin I). This gene is an ortholog of the C. elegans unc-76 gene, which is necessary for normal axonal bundling and elongation within axon bundles. Expression of this gene in C. elegans unc-76 mutants can restore to the mutants partial locomotion and axonal fasciculation, suggesting that it also functions in axonal outgrowth. The N-terminal half of the gene product is highly acidic. Alternatively spliced transcript variants encoding different isoforms of this protein have been described. [provided by RefSeq, Jul 2008] (NCBI Entrez Gene Database, 9638)

Set type: biological term
Association: gene-biological term associations from literature-supported statements describing functions of genes
Measurement: association by literature curation

Genes (14):
CLASP2, DISC1, FEZ1, FEZ2, GSK3B, KLC1, LZTS1, MAPK8IP1, NBR1, NDEL1, NEK1, PDE4B, SCOC, UBE4B
